Organism: Rattus norvegicus
Source: miEAA, GO Annotations indirect mature

microRNAs (3):
rno-miR-130b-3p, rno-miR-139-5p, rno-miR-290

microRNA set: cytoplasmic microtubule (GO:0005881)
